TUBGCP3 (Homo sapiens): relations recorded in curated interaction databases

TUBGCP3 interacts with ACSL4 (BioGRID) [PMID 23443559]; ACTB (BioGRID) [PMID 23443559]; AHCTF1 (BioGRID) [PMID 24509916]; AKAP12 (BioGRID) [PMID 23443559]; AKAP9 (BioGRID) [PMID 12221128]; ANAPC2 (BioGRID) [PMID 34079125]; ANKRD40 (BioGRID) [PMID 23443559]; ANXA13 (IntAct/BioGRID) [PMID 26186194, 28514442]; ANXA5 (BioGRID) [PMID 23443559]; APLNR (IntAct/BioGRID) [PMID 28514442, 33961781]; ASPM (IntAct) [PMID 28436967]; ATG16L1 (BioGRID) [PMID 37689310]; AURKB (IntAct/BioGRID) [PMID 32707033]; BAG2 (IntAct/BioGRID) [PMID 24981860]; BCR (IntAct/BioGRID) [PMID 32707033]; BRD1 (BioGRID) [PMID 31753913]; BTRC (IntAct/BioGRID) [PMID 19615732]; C19orf38 (BioGRID) [PMID 33961781]; C9orf78 (BioGRID) [PMID 35241646]; CAPNS1 (BioGRID) [PMID 23443559]; CCNF (BioGRID) [PMID 36114006]; CCP110 (IntAct) [PMID 35709258]; CD2BP2 (BioGRID) [PMID 28561026]; CD70 (BioGRID) [PMID 33961781]; CD79B (IntAct/BioGRID) [PMID 28514442, 33961781].
TUBGCP3 interacts with CDC5L (IntAct/BioGRID) [PMID 20467437]; CDK17 (BioGRID) [PMID 23443559]; CDK5RAP2 (BioGRID) [PMID 21135143]; CEP170 (BioGRID) [PMID 23443559]; CEP55 (BioGRID) [PMID 23443559]; CFTR (IntAct) [PMID 26618866]; CMKLR1 (BioGRID) [PMID 33961781]; CNTRL (IntAct/BioGRID) [PMID 26638075]; CPNE7 (BioGRID) [PMID 23443559]; CTDP1 (IntAct/BioGRID) [PMID 31240132]; CTPS1 (BioGRID) [PMID 23443559]; CUL3 (BioGRID) [PMID 35563538]; D2HGDH (BioGRID) [PMID 33961781]; DCAF11 (BioGRID) [PMID 37689310]; DCAF8 (BioGRID) [PMID 23443559]; DDX5 (BioGRID) [PMID 23443559]; DGCR2 (BioGRID) [PMID 33961781]; DHPS (HPRD) [PMID 16189514]; DNAJA2 (BioGRID) [PMID 33957083]; DNAJB6 (IntAct/BioGRID) [PMID 23414517]; DNAJC7 (BioGRID) [PMID 33957083]; DOCK7 (BioGRID) [PMID 23443559]; DOT1L (BioGRID) [PMID 35850772]; DPPA4 (BioGRID) [PMID 26687479]; DYNC1I2 (BioGRID) [PMID 23443559].
TUBGCP3 interacts with E2F1 (BIND) [PMID 12808131]; EFNA4 (BioGRID) [PMID 33961781]; EFNB1 (BioGRID) [PMID 33961781]; EGLN3 (IntAct/BioGRID) [PMID 26972000]; EIF4E2 (BioGRID) [PMID 23443559]; ELAVL1 (BioGRID) [PMID 19322201]; EPPK1 (BioGRID) [PMID 23443559]; ESS2 (BioGRID) [PMID 23443559]; FABP5 (BioGRID) [PMID 23443559]; FAM234A (BioGRID) [PMID 33961781]; FBXO32 (BioGRID) [PMID 33462405]; FBXW11 (IntAct/BioGRID) [PMID 19615732, 28514442, 33961781]; FTL (BioGRID) [PMID 33961781]; GIGYF2 (BioGRID) [PMID 23443559]; GPR182 (BioGRID) [PMID 33961781]; GRK4 (IntAct/BioGRID) [PMID 32707033]; GYPA (BioGRID) [PMID 33961781]; GYPB (IntAct/BioGRID) [PMID 28514442, 33961781]; HAX1 (BioGRID) [PMID 23443559]; HDAC2 (BioGRID) [PMID 30737378]; HECTD1 (BioGRID) [PMID 23443559]; HECW2 (BioGRID) [PMID 24163370]; HNRNPA1 (BioGRID) [PMID 23443559]; HNRNPH1 (BioGRID) [PMID 23443559, 26760575]; HNRNPU (BioGRID) [PMID 23443559].
TUBGCP3 interacts with HSP90AB1 (BioGRID) [PMID 23443559]; HSPA1A (BioGRID) [PMID 23443559]; HSPA1B (BioGRID) [PMID 23443559]; HSPA5 (BioGRID) [PMID 23443559]; HSPA7 (BioGRID) [PMID 23443559]; HSPA8 (BioGRID) [PMID 23443559]; HSPD1 (BioGRID) [PMID 23443559]; IGF2BP1 (BioGRID) [PMID 23443559]; IGF2BP3 (BioGRID) [PMID 23443559]; IMMT (IntAct/BioGRID) [PMID 21900206]; IQGAP1 (BioGRID) [PMID 23443559]; IRS4 (BioGRID) [PMID 23443559]; KLC2 (BioGRID) [PMID 23443559]; KRT40 (BioGRID) [PMID 33961781]; LGALS3BP (IntAct/BioGRID) [PMID 23443559, 26496610, 28514442, 29162697, 33961781]; LPAR6 (BioGRID) [PMID 26186194, 33961781]; LRRC25 (BioGRID) [PMID 33961781]; LRWD1 (IntAct/BioGRID) [PMID 26496610]; LY6G5B (BioGRID) [PMID 23443559]; LYPD6 (BioGRID) [PMID 26186194, 33961781]; MAGEA8 (BioGRID) [PMID 33961781]; MAGED2 (BioGRID) [PMID 23443559]; MAPK1 (IntAct/BioGRID) [PMID 31980649]; MAPK3 (IntAct/BioGRID) [PMID 32707033]; MARCKS (BioGRID) [PMID 23443559].
TUBGCP3 interacts with MFSD4A (BioGRID) [PMID 33961781]; MLNR (BioGRID) [PMID 33961781]; MOV10 (BioGRID) [PMID 22658674]; MRPS14 (BioGRID) [PMID 23443559]; MRPS18B (BioGRID) [PMID 23443559]; MRPS2 (BioGRID) [PMID 23443559]; MRPS21 (BioGRID) [PMID 23443559]; MRPS23 (BioGRID) [PMID 23443559]; MRPS25 (BioGRID) [PMID 23443559]; MRPS28 (BioGRID) [PMID 23443559]; MRPS7 (BioGRID) [PMID 23443559]; MTMR1 (BioGRID) [PMID 23443559]; MUL1 (BioGRID) [PMID 33961781]; MYC (BioGRID) [PMID 29467282]; MZT1 (IntAct/BioGRID) [PMID 20360068, 23443559, 26496610, 28514442, 33961781]; MZT2A (BioGRID) [PMID 23443559]; MZT2B (IntAct/BioGRID) [PMID 20360068, 23443559, 26186194, 28514442, 33961781]; NANOG (BioGRID) [PMID 26687479]; NEDD1 (IntAct/BioGRID) [PMID 23443559, 26496610, 33961781]; NEK7 (IntAct/BioGRID) [PMID 32707033]; NME7 (BioGRID) [PMID 23443559]; NTRK1 (BioGRID) [PMID 25921289]; NXF1 (BioGRID) [PMID 22658674]; OCIAD1 (BioGRID) [PMID 33961781]; OMA1 (BioGRID) [PMID 33961781].
TUBGCP3 interacts with ONECUT1 (BIND) [PMID 14988562]; OPRM1 (IntAct/BioGRID) [PMID 28514442, 33961781]; ORAI1 (BioGRID) [PMID 33961781]; PCBP1 (BioGRID) [PMID 23443559]; PCID2 (BioGRID) [PMID 23443559]; PCNT (BioGRID) [PMID 12221128]; PDCD1 (BioGRID) [PMID 33961781]; PLEKHA2 (BioGRID) [PMID 19786618]; PLEKHA4 (BioGRID) [PMID 31091453]; POU5F1 (BioGRID) [PMID 26687479]; PPIL1 (BioGRID) [PMID 23443559]; PPP3CB (BioGRID) [PMID 23443559]; PRICKLE3 (BioGRID) [PMID 23443559, 33961781]; PRKN (BioGRID) [PMID 35256949, 35509820]; PRPF19 (BioGRID) [PMID 23443559]; PRRC2A (BioGRID) [PMID 23443559]; PSMA1 (BioGRID) [PMID 23443559]; PSME3 (BioGRID) [PMID 23443559]; RAF1 (IntAct/BioGRID) [PMID 32707033, 36244648]; RBBP4 (BioGRID) [PMID 23443559]; RCN2 (BioGRID) [PMID 23443559]; RNF149 (BioGRID) [PMID 33961781]; RPL10 (BioGRID) [PMID 23443559]; RPL11 (BioGRID) [PMID 23443559]; RPL23 (BioGRID) [PMID 23443559].
TUBGCP3 interacts with RPL23A (BioGRID) [PMID 23443559]; RPL24 (BioGRID) [PMID 23443559]; RPL26 (BioGRID) [PMID 23443559]; RPL27AP6 (BioGRID) [PMID 23443559]; RPL31 (BioGRID) [PMID 23443559]; RPL37A (BioGRID) [PMID 23443559]; RPL8 (BioGRID) [PMID 23443559]; RPS10 (BioGRID) [PMID 23443559]; RPS14 (BioGRID) [PMID 23443559]; RPS15 (BioGRID) [PMID 23443559]; RPS17 (BioGRID) [PMID 23443559]; RPS18 (BioGRID) [PMID 23443559]; RPS2 (BioGRID) [PMID 23443559]; RPS25 (BioGRID) [PMID 23443559]; RPS26P11 (BioGRID) [PMID 23443559]; RPS27 (BioGRID) [PMID 23443559]; RPS3 (BioGRID) [PMID 23443559]; RPS4X (BioGRID) [PMID 23443559]; RPS6 (BioGRID) [PMID 23443559]; RPS7 (BioGRID) [PMID 23443559]; RPS8 (BioGRID) [PMID 23443559]; RPS9 (BioGRID) [PMID 23443559]; S100A8 (BioGRID) [PMID 23443559]; S1PR4 (BioGRID) [PMID 33961781]; SCAF11 (IntAct/BioGRID) [PMID 26496610].
TUBGCP3 interacts with SCN2B (BioGRID) [PMID 26186194, 33961781]; SCO2 (BioGRID) [PMID 23443559]; SDE2 (BioGRID) [PMID 23443559]; SEC61G (BioGRID) [PMID 23443559]; SEMA4C (BioGRID) [PMID 33961781]; SH3KBP1 (BioGRID) [PMID 19531213]; SHMT2 (BioGRID) [PMID 22658674]; SIGLEC12 (IntAct/BioGRID) [PMID 28514442, 33961781]; SIGLECL1 (IntAct/BioGRID) [PMID 28514442, 33961781]; SKP1 (BioGRID) [PMID 23443559]; SNW1 (IntAct/BioGRID) [PMID 20467437, 23443559]; SOHLH1 (BioGRID) [PMID 33961781]; SSX2IP (IntAct) [PMID 24397932]; STIP1 (BioGRID) [PMID 33239621]; SULT1C4 (BioGRID) [PMID 33961781]; SUPT6H (BioGRID) [PMID 23443559]; TIPARP (BioGRID) [PMID 35439318]; TNFSF14 (BioGRID) [PMID 33961781]; TRIM66 (BioGRID) [PMID 31753913]; TRIM67 (BioGRID) [PMID 36215168]; TUBA1A (BioGRID) [PMID 23443559]; TUBB (BioGRID) [PMID 23443559]; TUBB4B (BioGRID) [PMID 23443559]; TUBG1 (IntAct/BioGRID) [PMID 20360068, 21135143, 23443559, 24509916, 26496610, 27015882 and 2 more]; TUBG2 (IntAct/BioGRID) [PMID 27015882, 28514442, 33961781].
TUBGCP3 interacts with TUBGCP2 (IntAct/BioGRID) [PMID 20360068, 23443559, 23886939, 26344197, 26496610]; TUBGCP4 (IntAct/BioGRID) [PMID 23443559, 26496610]; TUBGCP5 (IntAct/BioGRID) [PMID 20360068, 21135143, 23443559, 26496610, 28514442, 33961781]; TUBGCP6 (BioGRID) [PMID 23443559]; TXNDC12 (IntAct/BioGRID) [PMID 28514442, 33961781]; UBA1 (BioGRID) [PMID 35271311]; UBR4 (BioGRID) [PMID 23443559]; UBR5 (BioGRID) [PMID 23443559]; UGGT1 (BioGRID) [PMID 23443559]; UQCRH (BioGRID) [PMID 33961781]; VASP (BioGRID) [PMID 34079125]; VIPR1 (BioGRID) [PMID 33961781]; VPS33A (BioGRID) [PMID 29778605]; VSIG4 (BioGRID) [PMID 26186194, 33961781]; XPO1 (BioGRID) [PMID 26673895]; YWHAQ (BioGRID) [PMID 23443559]; ZRANB1 (BioGRID) [PMID 35944360].
TUBGCP3 is in a complex with PCNT (CORUM) [PMID 15146056]; TUBG1 (CORUM) [PMID 11694571]; TUBGCP2 (CORUM) [PMID 11694571, 15146056]; TUBGCP4 (CORUM) [PMID 11694571]; TUBGCP5 (CORUM) [PMID 11694571]; TUBGCP6 (CORUM) [PMID 11694571].